molybdenum cofactor deficiency type C
Mus musculus, Alliance of Genome Resources disease annotations

A molybdenum cofactor deficiency that has material basis in homozygous mutation in the GPHN gene on chromosome 14q23.

Identifier: DOID:0111166
Synonyms: combined deficiency of sulfite oxidase, xanthine dehydrogenase and aldehyde oxidase type C; MOCODC; MOCOD type C; molybdenum cofactor deficiency complementation group C; sulfite oxidase deficiency due to molybdenum cofactor deficiency type C
Parent terms: is a molybdenum cofactor deficiency
Evidence codes: IEA electronic annotation

Associated genes (1):
- Gphn (gephyrin): implicated via orthology, IEA based on GPHN (Hsa)
